Organism: Bos taurus
Source: Gene Ontology annotations
Aspect: biological process
Evidence codes: IEA electronic annotation; ISS sequence or structural similarity

Genes annotated directly (3):
- NR1H3 (nuclear receptor subfamily 1 group H member 3): involved in, IEA
- RAB18 (RAB18, member RAS oncogene family): involved in, ISS
- XBP1 (X-box binding protein 1): involved in, ISS

Further genes annotated to more specific terms (57):
PLA2G12B, PNLIPRP2, SOAT1, ABCA1, NR1H2, ABCA5, SCARB1, APOA1, NPC2, HSDL2, ABCG5, NPC1, RALY, NR1H4, LDLR, ANGPTL3, ABCG1, APOB, ABCG8, LRP5, NFE2L1, PNLIPRP3, PLPP6, FABP4, APOA5,
RILP, LIMA1, NR1D1, DGAT2, APOC3, TTC39D, ABCA2, LDAH, APOE, HDAC9, TSKU, MED13, LIPC, MTTP, INSIG1, LIPG, ABCB11, TMEM97, HNF4A, SOAT2, LPL, GPHR, EHD1, TTC39B, APOA4,
LAMTOR1, MYLIP, CYP7A1, APOA2, PNLIP, SIRT1, OSBPL1A

GO term: sterol homeostasis
Any process involved in the maintenance of an internal steady state of sterol within an organism or cell.
Identifier: GO:0055092
Parent terms: is a lipid homeostasis
Child terms with annotated genes: cholesterol homeostasis (59)
